# thyroid gland (part 3 of 4)

Organism: Mus musculus
Source: Alliance of Genome Resources curated wild-type expression
Aspect: anatomical structure

Genes expressed here, continued:
- Lamc2: (TS23, RNA in situ) PMID:21267068
- Lamp5: (TS23, RNA in situ) PMID:21267068
- Lamtor1: (TS28, knock-in reporter) PMID:24194600; (TS28, northern) PMID:19177150
- Lancl2: (TS23, RNA in situ) PMID:21267068
- Lap3: (TS22, RNA in situ) PMID:14681479
- Large2: (TS23, RNA in situ) PMID:21267068
- Lats2 (large tumor suppressor 2): (TS28, knock-in reporter)
- Lcn2: (TS28, knock-in reporter) PMID:24194600
- Leprotl1: (TS28, knock-in reporter) PMID:24194600
- Lhx4: (TS22, RNA in situ) PMID:14681479
- Liat1: (TS28, knock-in reporter) PMID:24194600
- Lifr: (TS23, RNA in situ) PMID:21267068; (TS28, knock-in reporter) PMID:24194600
- Lig1: (TS22, RNA in situ) PMID:14681479
- Limd2: (TS23, RNA in situ) PMID:21267068
- Lipg: (TS22, RNA in situ) PMID:14681479; (TS23, RNA in situ) PMID:21267068
- Llgl2 (LLGL2 scribble cell polarity complex component): (TS28, knock-in reporter) PMID:24194600
- Lmbr1l: (TS28, knock-in reporter)
- Lmnb1: (TS23, RNA in situ) PMID:21267068
- Lmo2: (TS22, RNA in situ) PMID:14681479
- Lonp1: (TS23, RNA in situ) PMID:21267068
- Lpar6: (TS28, knock-in reporter) PMID:24194600
- Lpcat3: (TS22, RNA in situ) PMID:14681479; (TS23, RNA in situ) PMID:21267068
- Lpp: (TS28, knock-in reporter) PMID:24194600
- Lrig1: (TS22, RNA in situ) PMID:14681479
- Lrp5: (TS22, RNA in situ) PMID:17953485; (TS22, RNA in situ) PMID:14681479; 1 more
- Lrrc51: (TS28, knock-in reporter) PMID:24194600
- Lrrc8a: (TS28, knock-in reporter) PMID:24194600
- Lrrfip1: (TS28, knock-in reporter) PMID:24194600
- Lrrk1: (TS28, knock-in reporter) PMID:24194600
- Lsr: (TS23, RNA in situ) PMID:21267068
- Lss: (TS22, RNA in situ) PMID:12466854; (TS22, RNA in situ) PMID:14681479
- Lum: (TS28, knock-in reporter) PMID:24194600
- Ly6e: (TS28, RT-PCR) PMID:28679758
- Lyn: (TS28, knock-in reporter) PMID:24194600
- Lypd1: (TS23, RNA in situ) PMID:21267068
- Lypla1 (lysophospholipase 1): (TS28, knock-in reporter) PMID:24194600
- M6pr: (TS23, RNA in situ) PMID:1319896; (TS25, RNA in situ) PMID:1319896
- Macir: (TS28, knock-in reporter) PMID:24194600
- Macrod2: (TS28, RT-PCR) PMID:30619475
- Macroh2a1: (TS22, RNA in situ) PMID:14681479
- Maged1 (MAGE family member D1): (TS27, RT-PCR) PMID:12204258; (TS26, RT-PCR) PMID:12204258; 2 more
- Mageh1: (TS22, RNA in situ) PMID:14681479
- Mal2: (TS23, RNA in situ) PMID:21267068
- Man1a2: (TS22, RNA in situ) PMID:14681479
- Man2b1: (TS22, RNA in situ) PMID:14681479
- Manba: (TS22, RNA in situ) PMID:14681479
- Mansc1: (TS22, RNA in situ) PMID:14681479
- Maoa: (TS22, RNA in situ) PMID:14681479
- Maob: (TS25, RNA in situ) PMID:12900932
- Map2k2: (TS22, RNA in situ) PMID:14681479
- Map2k3: (TS22, RNA in situ) PMID:14681479
- Map2k4: (TS19, RNA in situ) PMID:10095085; (TS22, RNA in situ) PMID:14681479
- Map3k1: (TS23, RNA in situ) PMID:21267068
- Map3k12 (mitogen-activated protein kinase kinase kinase 12): (TS28, knock-in reporter) PMID:24194600
- Map3k2 (mitogen-activated protein kinase kinase kinase 2): (TS22, RNA in situ) PMID:14681479
- Map3k5: (TS22, RNA in situ) PMID:17602894; (TS22, RNA in situ) PMID:14681479; 1 more
- Map3k7: (TS28, knock-in reporter) PMID:24194600
- Map4k3: (TS22, RNA in situ) PMID:14681479
- Mapk1: (TS22, RNA in situ) PMID:14681479
- Mapk3 (mitogen-activated protein kinase 3): (TS22, RNA in situ) PMID:14681479
- Mapk6: (TS22, RNA in situ) PMID:14681479
- Mapk8ip2: (TS22, RNA in situ) PMID:14681479
- Mapkapk2: (TS28, knock-in reporter)
- Marchf3: (TS28, knock-in reporter) PMID:24194600
- Marcksl1: (TS22, RNA in situ) PMID:14681479
- Mars1: (TS22, RNA in situ) PMID:14681479
- Marveld2 (MARVEL (membrane-associating) domain containing 2): (TS28, knock-in reporter) PMID:24194600
- Mast3: (TS28, knock-in reporter) PMID:24194600
- Mat2a: (TS28, knock-in reporter) PMID:24194600
- Mbd6 (methyl-CpG binding domain protein 6): (TS28, knock-in reporter) PMID:24194600
- Mc4r: (TS22, RNA in situ) PMID:14681479
- Mcam: (TS28, knock-in reporter) PMID:24194600
- Mcm3ap: (TS22, RNA in situ) PMID:12466854
- Mcm5: (TS22, RNA in situ) PMID:14681479
- Mcm7: (TS22, RNA in situ) PMID:14681479
- Mcm8: (TS23, RNA in situ) PMID:21267068
- Mcrs1: (TS28, knock-in reporter) PMID:24194600
- Mdh1: (TS22, RNA in situ) PMID:14681479
- Mdh2: (TS22, RNA in situ) PMID:17626619; (TS22, RNA in situ) PMID:14681479
- Mdk: (TS22, RNA in situ) PMID:14681479
- Mdp1: (TS28, knock-in reporter) PMID:24194600
- Me2: (TS22, RNA in situ) PMID:14681479
- Med11 (mediator complex subunit 11): (TS28, knock-in reporter) PMID:24194600
- Med14: (TS22, RNA in situ) PMID:14681479
- Med28 (mediator complex subunit 28): (TS28, knock-in reporter) PMID:24194600
- Meis3: (TS28, knock-in reporter) PMID:24194600
- Melk: (TS22, RNA in situ) PMID:14681479
- Memo1: (TS22, RNA in situ) PMID:12466854
- Men1: (TS28, RNA in situ) PMID:9824159
- Mettl22: (TS28, knock-in reporter) PMID:24194600
- Mettl28: (TS28, knock-in reporter) PMID:24194600
- Mex3b: (TS28, knock-in reporter) PMID:24194600
- Mfng: (TS22, RNA in situ) PMID:14681479
- Mfsd8 (major facilitator superfamily domain containing 8): (TS28, knock-in reporter) PMID:24194600
- Mgst1: (TS22, RNA in situ) PMID:14681479
- Micos13: (TS28, knock-in reporter) PMID:24194600
- Mid1ip1: (TS28, knock-in reporter) PMID:24194600; (TS22, RNA in situ) PMID:15070402
- Mid2: (TS22, RNA in situ) PMID:14681479
- Mif: (TS22, RNA in situ) PMID:14681479
- Mif4gd: (TS28, knock-in reporter) PMID:24194600
- Mir291a (microRNA 291a): (TS23, RNA in situ) PMID:21267068
- Mir484: (TS22, RNA in situ) PMID:27378146
- Mis18a: (TS22, RNA in situ) PMID:14681479
- Mki67: (TS22, RNA in situ) PMID:14681479
- Mknk1: (TS22, RNA in situ) PMID:14681479
- Mlx: (TS28, knock-in reporter) PMID:24194600
- Mmp15: (TS22, RNA in situ) PMID:14681479
- Mmp16: (TS28, knock-in reporter) PMID:24194600; (TS28, knock-in reporter)
- Mmp17: (TS28, knock-in reporter)
- Mmp9: (TS23, RNA in situ) PMID:8563023
- Mob2: (TS28, knock-in reporter) PMID:24194600
- Morc3 (microrchidia 3): (TS22, RNA in situ) PMID:12466854
- Mpp2: (TS28, knock-in reporter) PMID:24194600
- Mpzl1: (TS28, knock-in reporter) PMID:24194600
- Mrm3: (TS28, knock-in reporter) PMID:24194600
- Mrpl22: (TS28, knock-in reporter) PMID:24194600
- Mrpl24 (mitochondrial ribosomal protein L24): (TS23, RNA in situ) PMID:21267068
- Mrpl33: (TS28, knock-in reporter) PMID:24194600
- Mrpl47: (TS28, knock-in reporter) PMID:24194600
- Mrpl51: (TS28, knock-in reporter) PMID:24194600
- Mrps18c: (TS28, knock-in reporter) PMID:24194600
- Mrps25: (TS28, knock-in reporter) PMID:24194600
- Mrps27: (TS23, RNA in situ) PMID:21267068
- Msto1: (TS22, RNA in situ) PMID:14681479
- mt-Atp6 (ATP synthase 6, mitochondrial): (TS22, RNA in situ) PMID:14681479
- mt-Co3: (TS22, RNA in situ) PMID:14681479
- Mt2: (TS23, RNA in situ) PMID:21267068
- Mtch1: (TS23, RNA in situ) PMID:21267068
- Mtch2: (TS28, knock-in reporter) PMID:24194600
- Mthfd1: (TS22, RNA in situ) PMID:14681479
- Mthfd1l: (TS22, RNA in situ) PMID:14681479
- Mthfd2: (TS22, RNA in situ) PMID:14681479
- Mtmr2: (TS28, knock-in reporter)
- Mtmr3: (TS28, knock-in reporter) PMID:24194600
- Mtnr1b (melatonin receptor 1B): (TS28, knock-in reporter) PMID:24194600
- Mtpn: (TS22, RNA in situ) PMID:14681479
- Mustn1: (TS28, knock-in reporter) PMID:24194600
- Mvk: (TS22, RNA in situ) PMID:14681479
- Myb: (TS22, RNA in situ) PMID:14681479
- Mybbp1a: (TS22, RNA in situ) PMID:14681479
- Myg1: (TS28, RT-PCR) PMID:19014353
- Myh9: (TS23, RNA in situ) PMID:21267068
- Mylip: (TS28, knock-in reporter) PMID:24194600; (TS22, RNA in situ) PMID:14681479
- Myo1h: (TS28, knock-in reporter) PMID:24194600
- Myo5c: (TS23, RNA in situ) PMID:21267068
- Myo9a (myosin IXa): (TS24, RNA in situ) PMID:10409426
- Myof: (TS28, knock-in reporter) PMID:24194600
- Myot: (TS24, RNA in situ) PMID:11335118
- Nampt: (TS22, RNA in situ) PMID:14681479; (TS28, knock-in reporter) PMID:24194600
- Nars1: (TS22, RNA in situ) PMID:14681479
- Nbr1: (TS28, knock-in reporter) PMID:24194600
- Ncald: (TS28, knock-in reporter) PMID:24194600
- Ncbp3: (TS28, knock-in reporter) PMID:24194600
- Ncoa1: (TS28, knock-in reporter) PMID:24194600
- Ncoa3 (nuclear receptor coactivator 3): (TS28, knock-in reporter) PMID:24194600; (TS23, RNA in situ) PMID:11087842
- Ncoa5 (nuclear receptor coactivator 5): (TS28, knock-in reporter) PMID:24194600
- Ncoa6: (TS22, RNA in situ) PMID:14681479
- Ncoa7 (nuclear receptor coactivator 7): (TS28, knock-in reporter) PMID:24194600
- Ncor1: (TS22, RNA in situ) PMID:14681479
- Ndufa10: (TS22, RNA in situ) PMID:14681479
- Ndufa13: (TS22, RNA in situ) PMID:14681479
- Ndufa2: (TS22, RNA in situ) PMID:14681479
- Ndufa5: (TS22, RNA in situ) PMID:14681479
- Ndufa9: (TS23, RNA in situ) PMID:21267068; (TS22, RNA in situ) PMID:14681479
- Ndufab1: (TS22, RNA in situ) PMID:14681479
- Ndufb10 (NADH:ubiquinone oxidoreductase subunit B10): (TS22, RNA in situ) PMID:14681479
- Ndufb9: (TS22, RNA in situ) PMID:14681479
- Ndufs1: (TS22, RNA in situ) PMID:14681479; (TS28, knock-in reporter) PMID:24194600
- Ndufs2: (TS22, RNA in situ) PMID:14681479
- Ndufs5 (NADH:ubiquinone oxidoreductase core subunit S5): (TS22, RNA in situ) PMID:14681479
- Ndufs7: (TS22, RNA in situ) PMID:14681479
- Ndufv1: (TS28, knock-in reporter) PMID:24194600
- Ndufv3: (TS22, RNA in situ) PMID:12466854
- Nedd9: (TS23, RNA in situ) PMID:21267068
- Negr1: (TS22, RNA in situ) PMID:14681479
- Nek11: (TS28, knock-in reporter) PMID:24194600
- Nek6: (TS22, RNA in situ) PMID:14681479
- Nek7: (TS22, RNA in situ) PMID:14681479
- Nemf: (TS28, knock-in reporter) PMID:24194600
- Neo1: (TS22, RNA in situ) PMID:14681479
- Nepn: (TS28, RT-PCR) PMID:31861348
- Nfat5 (nuclear factor of activated T cells 5): (TS23, RNA in situ) PMID:21267068; (TS28, knock-in reporter) PMID:24194600
- Nfatc3: (TS28, knock-in reporter) PMID:24194600
- Nfe2l2: (TS22, RNA in situ) PMID:14681479; (TS23, RNA in situ) PMID:21267068; 1 more
- Nfil3: (TS28, knock-in reporter) PMID:24194600
- Nfrkb: (TS22, RNA in situ) PMID:14681479
- Nherf1: (TS23, RNA in situ) PMID:21267068
- Nhsl1: (TS28, knock-in reporter) PMID:24194600
- Nid2: (TS28, knock-in reporter) PMID:24194600
- Nin: (TS28, knock-in reporter) PMID:24194600
- Nisch (nischarin): (TS28, knock-in reporter) PMID:24194600
- Nkd1: (TS23, RNA in situ) PMID:21267068
- Nkx2-1: (TS24, immunohistochemistry) PMID:21364918; (TS24, immunohistochemistry) PMID:8813084; 34 more
- Nkx2-4: (TS22, RNA in situ) PMID:14681479
- Nkx2-5: (TS19, RNA in situ) PMID:16418214; (TS20, RNA in situ) PMID:9895330
- Nkx2-9: (TS28, knock-in reporter) PMID:17079460
- Nmb: (TS28, knock-in reporter) PMID:24194600
- Nme1: (TS22, RNA in situ) PMID:14681479
- Nme2: (TS22, RNA in situ) PMID:14681479
- Nme6: (TS22, RNA in situ) PMID:14681479
- Nme7: (TS22, RNA in situ) PMID:14681479
- Nmnat3: (TS22, RNA in situ) PMID:14681479
- Noc2l (NOC2 like nucleolar associated transcriptional repressor): (TS28, RT-PCR) PMID:16322561
- Nol4l: (TS28, knock-in reporter) PMID:24194600
- Nop10: (TS28, knock-in reporter) PMID:24194600
- Notch1: (TS28, knock-in reporter) PMID:24194600
- Notch3 (notch 3): (TS22, RNA in situ) PMID:14681479
- Npepps: (TS22, RNA in situ) PMID:14681479
- Nphp1: (TS28, knock-in reporter) PMID:24194600
- Npm3: (TS28, knock-in reporter) PMID:24194600
- Npnt: (TS24, RNA in situ) PMID:11546798
- Npr1: (TS22, RNA in situ) PMID:14681479; (TS23, RNA in situ) PMID:21267068
- Npsr1: (TS28, knock-in reporter) PMID:24194600
- Nr1d1: (TS28, knock-in reporter) PMID:24194600
- Nr1d2: (TS22, RNA in situ) PMID:14681479
- Nr2f2: (TS22, RNA in situ) PMID:14681479
- Nr2f6: (TS22, RNA in situ) PMID:14681479
- Nr3c1: (TS28, RT-PCR) PMID:30698747
- Nr4a2: (TS22, RNA in situ) PMID:14681479
- Nrsn1: (TS28, knock-in reporter) PMID:24194600
- Nsd2: (TS22, RNA in situ) PMID:14681479
- Nsd3: (TS28, knock-in reporter) PMID:24194600
- Nsun5: (TS28, knock-in reporter) PMID:24194600
- Nt5dc2: (TS23, RNA in situ) PMID:21267068
- Ntan1: (TS22, RNA in situ) PMID:14681479
- Ntaq1: (TS28, knock-in reporter) PMID:24194600
- Ntrk1: (TS28, knock-in reporter) PMID:24194600
- Nub1 (negative regulator of ubiquitin-like proteins 1): (TS28, knock-in reporter) PMID:24194600
- Nudc: (TS22, RNA in situ) PMID:14681479
- Nudt14: (TS28, knock-in reporter) PMID:24194600
- Nudt21: (TS22, RNA in situ) PMID:14681479
- Nudt5: (TS28, knock-in reporter) PMID:24194600
- Nup37: (TS28, knock-in reporter) PMID:24194600
- Nup62: (TS28, knock-in reporter) PMID:24194600
- Nxn: (TS28, knock-in reporter) PMID:24194600
- Oat: (TS22, RNA in situ) PMID:14681479
- Ocln: (TS22, RNA in situ) PMID:14681479
- Odc1: (TS28, knock-in reporter) PMID:24194600; (TS22, RNA in situ) PMID:14681479
- Odf1 (outer dense fiber of sperm tails 1): (TS28, knock-in reporter) PMID:24194600
- Ogdh: (TS22, RNA in situ) PMID:14681479; (TS22, RNA in situ) PMID:17626619
- Optn: (TS22, RNA in situ) PMID:14681479; (TS22, RNA in situ) PMID:17953485
- Orai1: (TS28, knock-in reporter) PMID:24194600
- Orai2: (TS23, RNA in situ) PMID:21267068
- Orc5: (TS23, RNA in situ) PMID:21267068
- Os9: (TS22, RNA in situ) PMID:14681479
- Osr2: (TS22, RNA in situ) PMID:11520675
- Otp: (TS28, knock-in reporter) PMID:24194600
- Otub1: (TS28, knock-in reporter) PMID:24194600
- Ovol1: (TS28, knock-in reporter) PMID:24194600
- Oxtr: (TS28, knock-in reporter) PMID:24194600
- P2rx4: (TS28, knock-in reporter) PMID:24194600
- Pabpc6: (TS23, RNA in situ) PMID:21267068
- Pak4 (p21 (RAC1) activated kinase 4): (TS22, RNA in situ) PMID:14681479
- Pam: (TS23, RNA in situ) PMID:21267068
- Pank3 (pantothenate kinase 3): (TS22, RNA in situ) PMID:14681479
- Pank4 (pantothenate kinase 4): (TS22, RNA in situ) PMID:14681479
- Panx1: (TS28, RT-PCR) PMID:31202927
- Panx2: (TS28, RT-PCR) PMID:31202927
- Panx3: (TS28, RT-PCR) PMID:31202927
- Papola: (TS22, RNA in situ) PMID:14681479
- Papss1: (TS22, RNA in situ) PMID:14681479
- Pard3: (TS28, knock-in reporter) PMID:24194600
- Pard6a: (TS28, knock-in reporter) PMID:24194600
- Parva: (TS22, RNA in situ) PMID:14681479
- Pate4: (TS28, knock-in reporter) PMID:24194600
- Patz1: (TS23, RNA in situ) PMID:21267068; (TS28, knock-in reporter) PMID:24194600; 2 more
- Pax8: (TS23, RNA in situ) PMID:12117823; (TS23, RNA in situ) PMID:21267068; 12 more
- Pax9: (TS23, RNA in situ) PMID:21267068
- Paxbp1: (TS22, RNA in situ) PMID:12466854; (TS22, RNA in situ) PMID:14681479
- Pbk: (TS23, RNA in situ) PMID:21267068; (TS22, RNA in situ) PMID:14681479
- Pbx3: (TS28, knock-in reporter) PMID:24194600
- Pcbp3: (TS22, RNA in situ) PMID:14681479
- Pcdh17: (TS22, RNA in situ) PMID:14681479
- Pcdh18: (TS28, knock-in reporter) PMID:24194600
- Pcdhb22: (TS28, knock-in reporter) PMID:24194600
- Pcgf2: (TS28, knock-in reporter) PMID:24194600
- Pck2: (TS22, RNA in situ) PMID:14681479
- Pcmtd1: (TS23, RNA in situ) PMID:21267068
- Pcnx3: (TS28, knock-in reporter) PMID:24194600
- Pcp4: (TS22, RNA in situ) PMID:14681479
- Pcp4l1: (TS28, knock-in reporter) PMID:24194600
- Pcsk1 (proprotein convertase subtilisin/kexin type 1): (TS22, RNA in situ) PMID:14681479
- Pcx (pyruvate carboxylase): (TS28, knock-in reporter) PMID:24194600; (TS22, RNA in situ) PMID:14681479
- Pde11a (phosphodiesterase 11A): (TS28, immunohistochemistry) PMID:33127481
- Pde1a: (TS22, RNA in situ) PMID:14681479
- Pde1b: (TS22, RNA in situ) PMID:17953485; (TS22, RNA in situ) PMID:14681479
- Pde3b: (TS28, knock-in reporter) PMID:24194600; (TS22, RNA in situ) PMID:14681479
- Pde4a: (TS22, RNA in situ) PMID:14681479
- Pde4dip: (TS28, knock-in reporter) PMID:24194600; (TS22, RNA in situ) PMID:14681479
- Pde5a: (TS22, RNA in situ) PMID:14681479
- Pde6d: (TS22, RNA in situ) PMID:14681479
- Pde7a: (TS22, RNA in situ) PMID:14681479
- Pde8a: (TS28, knock-in reporter) PMID:24194600
- Pdgfra: (TS22, RNA in situ) PMID:14681479
- Pdhb: (TS22, RNA in situ) PMID:14681479
- Pdk3: (TS22, RNA in situ) PMID:14681479
- Pdk4: (TS28, knock-in reporter) PMID:24194600
- Pds5a: (TS22, RNA in situ) PMID:14681479
- Pds5b: (TS22, RNA in situ) PMID:14681479
- Pdss2: (TS28, knock-in reporter) PMID:24194600
- Pdxk: (TS22, RNA in situ) PMID:12466854; (TS23, RNA in situ) PMID:21267068
- Penk (preproenkephalin): (TS22, RNA in situ) PMID:14681479; (TS28, knock-in reporter) PMID:24194600
- Per2: (TS22, RNA in situ) PMID:14681479; (TS23, RNA in situ) PMID:21267068
- Pex14: (TS22, RNA in situ) PMID:14681479
- Pfdn5: (TS28, knock-in reporter) PMID:24194600
- Pfdn6: (TS28, knock-in reporter) PMID:24194600
- Pfkl: (TS22, RNA in situ) PMID:17626619; (TS22, RNA in situ) PMID:14681479
- Pfkm: (TS22, RNA in situ) PMID:17626619
- Pfkp: (TS22, RNA in situ) PMID:17626619
- Pgam1: (TS22, RNA in situ) PMID:14681479; (TS22, RNA in situ) PMID:17626619
- Pgam2: (TS22, RNA in situ) PMID:17626619; (TS22, RNA in situ) PMID:14681479
- Pgf: (TS28, northern) PMID:8903720; (TS28, RT-PCR) PMID:8903720
- Pgk1: (TS22, RNA in situ) PMID:17626619
- Pgrmc1: (TS22, RNA in situ) PMID:14681479
- Pgs1: (TS28, knock-in reporter) PMID:24194600
- Phc1: (TS22, RNA in situ) PMID:14681479
- Phf2: (TS22, RNA in situ) PMID:14681479
- Phgdh (3-phosphoglycerate dehydrogenase): (TS22, RNA in situ) PMID:14681479
- Phkg2: (TS28, knock-in reporter) PMID:24194600
- Phlda1: (TS23, RNA in situ) PMID:21267068
- Phpt1: (TS28, knock-in reporter) PMID:24194600; (TS22, RNA in situ) PMID:14681479
- Pigh: (TS28, knock-in reporter) PMID:24194600
- Pigo (phosphatidylinositol glycan anchor biosynthesis, class O): (TS22, RNA in situ) PMID:14681479
- Pigq: (TS28, knock-in reporter) PMID:24194600; (TS22, RNA in situ) PMID:14681479
- Pigs: (TS22, RNA in situ) PMID:14681479
- Pigv (phosphatidylinositol glycan anchor biosynthesis, class V): (TS22, RNA in situ) PMID:14681479
- Pik3r1 (phosphoinositide-3-kinase regulatory subunit 1): (TS22, RNA in situ) PMID:14681479
- Pik3r3: (TS22, RNA in situ) PMID:14681479
- Pink1: (TS28, knock-in reporter) PMID:24194600
- Pip4k2c: (TS28, knock-in reporter) PMID:24194600
- Pip5k1c: (TS28, knock-in reporter) PMID:24194600
- Pisd: (TS22, RNA in situ) PMID:14681479
- Pitx2: (TS23, RNA in situ) PMID:21267068
- Pkd1: (TS28, knock-in reporter) PMID:24194600
- Pkdcc: (TS28, northern) PMID:19097194
- Pklr (pyruvate kinase liver and red blood cell): (TS22, RNA in situ) PMID:14681479; (TS22, RNA in situ) PMID:17626619
- Pkm: (TS22, RNA in situ) PMID:17626619; (TS22, RNA in situ) PMID:14681479
- Pkn1: (TS28, knock-in reporter) PMID:24194600
- Pknox1: (TS22, RNA in situ) PMID:12466854
- Pkp4: (TS28, knock-in reporter) PMID:24194600
- Pla2g12a (phospholipase A2, group XIIA): (TS22, RNA in situ) PMID:14681479
- Pla2g4e: (TS22, RNA in situ) PMID:14681479
- Pla2g7: (TS22, RNA in situ) PMID:14681479
- Plau (plasminogen activator, urokinase): (TS28, knock-in reporter) PMID:24194600
- Plcb1: (TS22, RNA in situ) PMID:14681479
- Plcb3: (TS22, RNA in situ) PMID:14681479
- Plcb4: (TS22, RNA in situ) PMID:14681479
- Plcd3: (TS22, RNA in situ) PMID:14681479
- Plcg1: (TS22, RNA in situ) PMID:14681479; (TS23, RNA in situ) PMID:21267068
- Plcl2: (TS22, RNA in situ) PMID:14681479
- Pld1 (phospholipase D1): (TS22, RNA in situ) PMID:14681479
- Plekha8 (pleckstrin homology domain containing A8): (TS28, knock-in reporter) PMID:24194600
- Plekhg3: (TS23, RNA in situ) PMID:21267068
- Plin4: (TS28, knock-in reporter) PMID:24194600
- Plk1: (TS22, RNA in situ) PMID:14681479
- Plod1: (TS22, RNA in situ) PMID:14681479
- Plpp3: (TS28, knock-in reporter) PMID:24194600; (TS22, RNA in situ) PMID:14681479
- Plscr2: (TS23, RNA in situ) PMID:21267068
- Plscr3: (TS28, knock-in reporter) PMID:24194600
- Plxnb1: (TS22, RNA in situ) PMID:14681479
- Plxnb2: (TS22, RNA in situ) PMID:14681479
- Pmepa1: (TS28, knock-in reporter) PMID:24194600
- Pmpcb: (TS28, knock-in reporter) PMID:24194600
- Pnp: (TS23, RNA in situ) PMID:21267068; (TS22, RNA in situ) PMID:14681479
- Pnpo: (TS22, RNA in situ) PMID:14681479
- Pnrc1: (TS22, RNA in situ) PMID:14681479
- Poc1a: (TS28, knock-in reporter) PMID:24194600
- Pofut2: (TS22, RNA in situ) PMID:12466854
- Pola2 (polymerase (DNA directed), alpha 2): (TS22, RNA in situ) PMID:14681479
- Pold1: (TS22, RNA in situ) PMID:14681479
- Pold2: (TS28, knock-in reporter) PMID:24194600
- Pold3: (TS22, RNA in situ) PMID:14681479
- Pole3: (TS22, RNA in situ) PMID:14681479
- Polr1a: (TS28, knock-in reporter) PMID:24194600
- Polr1d: (TS22, RNA in situ) PMID:14681479
- Polr2a: (TS22, RNA in situ) PMID:14681479
- Polr2b: (TS22, RNA in situ) PMID:14681479; (TS23, RNA in situ) PMID:21267068
- Polr2j (polymerase (RNA) II (DNA directed) polypeptide J): (TS22, RNA in situ) PMID:14681479
- Polr2l: (TS22, RNA in situ) PMID:14681479
- Pom121: (TS28, knock-in reporter) PMID:24194600
- Pon2: (TS28, knock-in reporter) PMID:24194600
- Por: (TS22, RNA in situ) PMID:14681479
- Pou3f1: (TS22, RNA in situ) PMID:14681479
- Ppa1: (TS22, RNA in situ) PMID:14681479
- Ppcdc: (TS22, RNA in situ) PMID:14681479
- Ppil1: (TS23, RNA in situ) PMID:21267068
- Ppip5k2: (TS23, RNA in situ) PMID:21267068
- Ppm1f (protein phosphatase 1F (PP2C domain containing)): (TS28, knock-in reporter)
- Ppm1g: (TS28, knock-in reporter)
- Ppme1: (TS23, RNA in situ) PMID:21267068
- Ppp1r26: (TS28, knock-in reporter) PMID:24194600
- Ppp1r35 (protein phosphatase 1, regulatory subunit 35): (TS28, knock-in reporter) PMID:24194600
- Ppp1r3b: (TS28, northern) PMID:16949035
- Ppp2cb: (TS28, knock-in reporter) PMID:24194600
- Ppp3ca: (TS23, RNA in situ) PMID:21267068
- Ppp4r2: (TS28, knock-in reporter) PMID:24194600
- Ppp6r2: (TS28, knock-in reporter) PMID:24194600
- Ppt1: (TS22, RNA in situ) PMID:14681479
- Pptc7: (TS28, knock-in reporter) PMID:24194600
- Prc1 (protein regulator of cytokinesis 1): (TS22, RNA in situ) PMID:14681479
- Prdx1: (TS22, RNA in situ) PMID:14681479
- Prdx3: (TS23, RNA in situ) PMID:21267068; (TS22, RNA in situ) PMID:14681479
- Prelp: (TS28, knock-in reporter) PMID:24194600
- Prg3: (TS28, knock-in reporter) PMID:24194600
- Prim1: (TS22, RNA in situ) PMID:14681479
- Prim2: (TS22, RNA in situ) PMID:14681479
- Prkab1: (TS28, knock-in reporter) PMID:24194600
- Prkaca (protein kinase, cAMP dependent, catalytic, alpha): (TS22, RNA in situ) PMID:14681479
- Prkag2: (TS22, RNA in situ) PMID:14681479
- Prkcq: (TS28, knock-in reporter) PMID:24194600
- Prkcz: (TS22, RNA in situ) PMID:14681479
- Prkg1: (TS28, knock-in reporter) PMID:24194600
- Prlr: (TS23, RNA in situ) PMID:21267068
- Prmt2: (TS22, RNA in situ) PMID:14681479
- Prpf3 (pre-mRNA processing factor 3): (TS28, knock-in reporter) PMID:24194600
- Prpf40a: (TS22, RNA in situ) PMID:14681479
- Prpf6: (TS28, knock-in reporter) PMID:24194600
- Prr15l: (TS28, knock-in reporter) PMID:24194600
- Prrx1: (TS22, RNA in situ) PMID:14681479
- Prss8: (TS28, RT-PCR) PMID:20152175; (TS28, knock-in reporter) PMID:24194600; 1 more
- Prune1: (TS28, knock-in reporter) PMID:24194600
- Psap: (TS28, RNA in situ) PMID:7992842; (TS22, RNA in situ) PMID:14681479
- Psat1: (TS22, RNA in situ) PMID:14681479
- Psen1: (TS28, knock-in reporter) PMID:24194600
- Psma1: (TS23, RNA in situ) PMID:21267068
- Psmc3: (TS22, RNA in situ) PMID:14681479
- Psmd5: (TS28, knock-in reporter) PMID:24194600
- Psmf1: (TS28, knock-in reporter) PMID:24194600
- Psmg1: (TS22, RNA in situ) PMID:12466854
- Ptbp1: (TS20, knock-in reporter) PMID:21423341; (TS24, knock-in reporter) PMID:21423341
- Ptcd3: (TS28, knock-in reporter) PMID:24194600
- Ptch2: (TS28, knock-in reporter)
- Pten: (TS28, immunohistochemistry) PMID:20194734; (TS23, RNA in situ) PMID:10381580
- Ptgs1: (TS22, RNA in situ) PMID:14681479
- Ptk7: (TS28, knock-in reporter) PMID:24194600
- Ptma: (TS28, knock-in reporter) PMID:24194600
- Ptpn4: (TS28, RT-PCR) PMID:19107198
- Ptprm: (TS28, northern) PMID:9510027; (TS22, RNA in situ) PMID:14681479
- Ptpru: (TS22, RNA in situ) PMID:14681479
- Pts: (TS28, knock-in reporter) PMID:24194600
- Pttg1ip: (TS22, RNA in situ) PMID:12466854
- Pwp2: (TS22, RNA in situ) PMID:12466854
- Pxt1: (TS23, RNA in situ) PMID:21267068
- Pygl (liver glycogen phosphorylase): (TS22, RNA in situ) PMID:14681479
- Qars1: (TS22, RNA in situ) PMID:14681479
- Qdpr: (TS22, RNA in situ) PMID:14681479
- Rab11fip5: (TS28, knock-in reporter) PMID:24194600
- Rab36: (TS28, knock-in reporter) PMID:24194600
- Rab3gap2: (TS28, knock-in reporter) PMID:24194600
- Rab3ip: (TS28, knock-in reporter) PMID:24194600
- Rabac1: (TS28, knock-in reporter) PMID:24194600
- Rabl6: (TS28, knock-in reporter) PMID:24194600
- Rad1: (TS28, knock-in reporter) PMID:24194600
- Rad21: (TS22, RNA in situ) PMID:14681479
- Rad54b: (TS22, RNA in situ) PMID:14681479
- Rad9a: (TS28, knock-in reporter) PMID:24194600
- Raf1: (TS28, northern) PMID:1690378
- Ranbp2: (TS28, RT-PCR) PMID:11353387; (TS28, knock-in reporter) PMID:24194600
- Rap2b: (TS28, knock-in reporter) PMID:24194600
- Rars1: (TS22, RNA in situ) PMID:14681479
- Rasa1: (TS28, knock-in reporter) PMID:24194600
- Rasd1: (TS28, knock-in reporter) PMID:24194600
- Rasd2 (RASD family, member 2): (TS28, northern) PMID:15199135
- Rasgrf1: (TS28, knock-in reporter) PMID:24194600
- Rbl2: (TS28, knock-in reporter) PMID:24194600
- Rbm34 (RNA binding motif protein 34): (TS28, knock-in reporter) PMID:24194600
- Rbm4: (TS22, RNA in situ) PMID:14681479
- Rbm4b: (TS28, knock-in reporter) PMID:24194600
- Rbms1: (TS28, knock-in reporter) PMID:24194600
- Rbp1: (TS28, knock-in reporter) PMID:24194600
- Rbp4: (TS28, knock-in reporter) PMID:24194600
- Rcan1: (TS22, RNA in situ) PMID:14681479
- Rcc2: (TS28, knock-in reporter) PMID:24194600
- Rcn3: (TS28, knock-in reporter) PMID:24194600
- Rdh10: (TS20, RNA in situ) PMID:17849458
- Rdx: (TS28, knock-in reporter) PMID:24194600
- Rec8: (TS23, RNA in situ) PMID:21267068; (TS22, RNA in situ) PMID:14681479

Identifier: EMAPA:17068
Parent terms: is a foregut gland; is a endocrine gland; part of gut
Child terms with annotated genes: thyroglossal duct (5); thyroid gland isthmus (2); thyroid gland lobe (9); ultimobranchial body (5); thyroid gland follicle (6)
